Organism: Homo sapiens
Source: Enrichr library GWAS Catalog 2025
Set type: genes mapped to variants associated with a trait
Resource: https://www.ebi.ac.uk/gwas

Genes (33):
MTNR1B, CD1C, NLRP5, VSTM2A, DEFB1, IGF1, NHERF1, RUFY1, SMAD6, DEFA3, CLDN10, HS6ST3, ZNF582, RARB, FAT3, CD1D, CD1A, KCTD15, DEFA6, DEFA4, SMAD3, EGFR, MAML1, IGF1R, MEF2A,
GRM6, MAP2K5, LARP7, DEFA1B, DEFA1, CHST8, ANGPT2, PYHIN1

Gene set: DENTAL CARIES (DECAYED AND FILLED DECIDUOUS TEETH)
